Disease: Bowen's Disease
Species: Homo sapiens
Database: Comparative Toxicogenomics Database
Identifier: MESH:D001913

Marker or mechanism genes (4):
- CCND1 (cyclin D1): PMID 29103775
- NRF1 (nuclear respiratory factor 1): PMID 21514422
- PPARGC1A (PPARG coactivator 1 alpha): PMID 21514422
- TFAM (transcription factor A, mitochondrial): PMID 21514422
